folic acid transmembrane transporter activity
Homo sapiens, Gene Ontology annotations

Enables the transfer of folic acid (pteroylglutamic acid) from one side of a membrane to the other. Folic acid is widely distributed as a member of the vitamin B complex and is essential for the synthesis of purine and pyrimidines.

Identifier: GO:0008517
Synonyms: folate transmembrane transporter activity; folate transporter activity; vitamin B9 transporter activity; vitamin M transporter activity
Parent terms: is a dicarboxylic acid transmembrane transporter activity; is a modified amino acid transmembrane transporter activity; is a vitamin transmembrane transporter activity
Child terms with annotated genes: folate:monoatomic anion antiporter activity (1); folic acid:proton symporter activity (1)
Aspect: molecular function
Evidence codes: IDA direct assay; IEA electronic annotation; IMP mutant phenotype; ISS sequence or structural similarity; NAS non-traceable author statement; TAS traceable author statement

Genes annotated directly (4):
- SLC25A32 (solute carrier family 25 member 32): enables, TAS
- SLC19A1 (solute carrier family 19 member 1): enables, IDA PMID:36071163; IDA PMID:36265513; IDA PMID:36575193; TAS PMID:7826387; 3 more
- SLC46A1 (solute carrier family 46 member 1): enables, IDA PMID:17129779; IDA PMID:17475902; IMP PMID:19762432; IDA PMID:29344585; 3 more
- SLC19A2 (solute carrier family 19 member 2): enables, NAS PMID:10542220

Shown not to apply (1):
- PDPN (podoplanin): enables, ISS
